# SRPK1 (SRSF protein kinase 1)

Organism: Homo sapiens
Source: TFLink, small- and large-scale evidence

Targets (332):
PIGN, BANF1, PPCDC, ZNF420, PAXBP1, WDR6, ZZZ3, SYN3, SUGP1, ATF2, SRSF10, ZNF286A, KSR2, EMD, TRAPPC2B, ITM2B, OFD1, AURKAIP1, SMARCA5, TM2D3, CNP, NPEPL1, DCTD, TMCO1, RORC,
MICOS10-NBL1, SKA3, GPBP1, KIAA1191, THAP2, IKZF5, IMP3, MRPS7, COQ9, SLC25A4, MDH1B, TAS2R14, NANP, SLU7, CLP1, SNX5, ZNF219, SPTBN4, PGA3, NKTR, WWOX, BZW1, IREB2, RPS6, HMOX2,
SCAMP5, CAND1, PHF12, RFC3, SAR1A, ZKSCAN2, TSPYL1, SUPT5H, MAGEF1, GMPPA, ZCCHC14, NHS, RPL24, NOL11, MICOS10, NOL9, AHCTF1, ZFC3H1, ATAD3A, RPL17-C18orf32, RBM39, NMRAL1, QRICH1, ATP5F1C, MRE11,
ZFP91-CNTF, RPGRIP1L, RBPJ, SPRTN, MAD1L1, ADAT1, NRBF2, MMS22L, RICTOR, HIGD2A, MTMR11, USP54, NFATC3, POP7, HIBCH, API5, MAP2K2, GOLM2, KLK10, NCAPG, CNBD1, EIF5, KCNJ1, VMP1, RAPGEF2,
ASXL1, ANKFY1, CAB39L, EEF1E1, CIAPIN1, MPP4, RRAGA, TXNDC11, GRK4, MGME1, FASTKD2, PRH1, RBM15, HSBP1, MAU2, TLN2, AKAP11, UBE2D3, DBR1, LAMP1, DARS1, RELCH, ALKAL2, ARPC4, SMG5,
RCOR3, EIF4A3, NCAPG2, ZMYM3, C6orf120, PTPN1, TAOK1, UHRF2, POLDIP3, FBXL5, SPDL1, STYXL1, RALBP1, COL6A3, TRMU, HNRNPH3, LIG4, CENPB, OR6C68, ECSIT, KIN, FKBPL, HERC1, NDUFA7, OR6N1,
EIF4A2, SRCAP, SMG7, DRC4, SLC35B4, KDF1, CDK13, TADA3, LFNG, UPF3A, THAP1, CCDC77, PDS5A, SUV39H1, CDC25B, PTRH2, MYEF2, IGF1R, NPTN, HERPUD2, RAB1B, SIPA1L1, CHAF1A, ERGIC2, DCAF16,
EIF1AD, ACTRT3, RPL17, UBR3, RPL27A, TIPIN, SF1, CSDE1, PPP1R12A, PPP4R3B, BANP, RPS28, RGSL1, RAB33B, PTPN4, C5orf24, PFKFB2, PURA, ANKRD13C, RAB4A, MSH2, GGA3, BLVRB, TMEM18, ARF3,
TRIM37, SAXO1, COPB1, LGALS2, FAM135A, ZNF614, CDC20, FZD6, LRSAM1, HUWE1, YOD1, CCNT1, SMC5, NCOA4, LRRC28, LPXN, MDH2, CD2AP, ANAPC4, CETN2, MARCHF7, RAF1, MAPK14, GDI2, ZBED11,
NOP14, SSR1, ATF4, SHPRH, CDK12, DNTTIP2, RPS11, TRAPPC2, ABHD13, EDRF1, EEF1E1-BLOC1S5, POLE, SLC25A11, MOK, GTF3C2, CUL3, ANKRD13C-DT, SETDB2, GORASP2, CDIN1, EXOC8, RPL10A, RNF167, CDC5L, HECW1,
SAP18, RPS19, NSUN3, SIL1, ASPH, XPC, GTF2A1, DNAJC27, TMEM79, SEC22C, AOAH, ARPC4-TTLL3, AGBL3, ZNF136, LYRM7, ACADSB, H6PD, RPS2, ERCC6L2, WDR27, ANKRD49, COX7B, GGNBP2, PLB1, FTO,
MACROD2, SLC15A4, FSIP1, PRR4, ETFA, COX11, EIF2AK2, PXMP2, TMEM209, CEP97, PLOD2, PIPOX, AGR2, WDR73, TUBGCP5, SPAG16, HDAC6, PRDX1, PUF60, GRWD1, TARDBP, TAS1R1, NOP16, ZFP91, OTOF,
SLC25A26, DENR, LTV1, CCNC, HSPH1, BTBD10, METTL16, ARID2, FBLN1, NSDHL, NAA35, MATR3, MRPL57, COPB2, PSMD5, NFYC, DSE, PDRG1, SPC25, MAK16, DHFR2, TTC23, LUC7L2, COASY, EHD1,
RPL12, RBM26, STXBP4, ERICH6, SEC63, HSPA4, OPTN
